lymphocyte migration
Gallus gallus, Gene Ontology annotations

The movement of a lymphocyte within or between different tissues and organs of the body.

Identifier: GO:0072676
Parent terms: is a mononuclear cell migration
Child terms with annotated genes: lymphocyte chemotaxis (8); T cell migration (10); lymphocyte migration into lymphoid organs (5)
Aspect: biological process
Evidence codes: IBA biological aspect of ancestor; IEA electronic annotation; ISS sequence or structural similarity

Genes annotated directly (2):
- GATA3 (GATA binding protein 3): involved in, ISS; IEA
- TBX21 (T-box transcription factor 21): involved in, IBA; IEA

Further genes annotated to more specific terms (21):
CRTAM, A0A8V0XMR8, CH25H, IL8L2, SLC12A2, GNAI1, CYP7B1, CD99, GPR15, FUT4, ARTN, MSMP, MYO1G, MSN, A0A8V0XN35, XG, S1PR1, CADM1, CCL20, GAS6, WNK1
